Organism: Homo sapiens
Source: ChEA3 tissue library, fibroblast
Content: genes co-expressed with the factor in samples of this tissue

Co-expressed genes (300):
CDX2, HOXD13, EN2, BARHL2, NKX2-4, RPS2, CA8, E2F6P4, ESX1, CD207, RHOXF1P3, ZCCHC12, CA2, HEY1, SPINK2, NKX2-5, PDX1, POU4F1, SMIM45, AMOT, HS6ST2, NUP62CL, LBX1, SHISA8, RPS4X,
RADX, HMX1, RPL39, RP6-24A23.6, HOXB9, ZNF768, CLEC4F, SPDYC, GBX1, IRS4, DUSP9, HAPLN2, FOXC1, DUSP15, CKMT1B, CDC25A, GPR50, CYP4F32P, DADB-110M10.7, XXBAC-BPG32J3.19, TOMM20, TUBBP5, FLT4, GPR27, PYGL,
ZNF703, CYCSP48, RPS15AP9, RP11-44N17.1, RP11-147K6.2, CSPG5, KRT8P5, CDC7, CTB-85P21.1, PKLR, RPL34P33, RP11-538P18.1, RP11-214N15.5, AGTR2, PTP4A1P2, MAGEB18, NHLH2, SLAIN1, RP11-30K9.7, FOXN4, RP11-126D17.1, RNF138, GSTM3P1, PARP1, RHOXF1P1,
RPL36AP6, GAPDHP29, PGAM1P2, RP11-305L7.5, AC006445.6, AC099535.4, POTEKP, RPL17P51, RP11-313E4.1, AHCYP5, RP11-543B16.2, EEF1G, RP11-1029M24.1, RP11-452K20.1, DHFR, CTC-260E6.2, IGLVIVOR22-1, BCOR, AP000936.1, RP11-272G22.2, RPL4, PGK1P2, HMGA1P6, BEX2, RPS7P6,
RP11-388B24.4, RP11-296A18.5, ACTR3P3, NUP133, RPSAP11, HPRT1P2, RAC3, RPSAP28, GAPDHP44, RBM11, TUBB8P6, GAPDHP63, CKMT1A, RPL7P5, RP11-343B5.1, CA3, EXO1, RPL36A, EEF1A1P24, CTC-448F2.3, PROK2, RP11-229A12.2, RP4-580O19.2, DPP3P1, CRYGD,
RP11-104D3.2, AC068137.13, AC004854.5, PKMP4, COQ8A, RP11-252C24.2, PRSS30P, TSC22D3, RPS4XP21, NUS1P4, CBY2, RPL41P2, RP11-615I2.3, RPRD1A, SUMO1P1, RPSA, TBPL2, RHOXF1, OLIG2, RPS8P6, OLIG1, GNAI2P1, CSNK1E, CTD-2313D3.1, TAS2R2,
RPS15AP25, MYL6P2, DIPK1B, CYP4F9P, RP11-204K16.1, AD000091.3, KRTAP19-1, AC114755.4, RP11-8J9.5, CNN2P10, RACK1, ZNF24, TRAV19, VTA1P2, AC092573.2, EIF4A1P6, FTH1P5, PLS3, BMP7, VDAC2P2, MAGEB2, ALDOAP1, PSMD8P1, RP4-803A2.1, AK2,
FAM199X, ZNF711, CCDC117, ALDH5A1, BTF3P9, FCF1P6, RP11-536C10.11, EEF1A1P7, RP11-369G6.2, HELT, TCEA1P3, CYCSP33, CEBPA, H1-0, MZT1, CDT1, FOXRED2, PRKAR1AP1, RPL29, RP11-28P17.3, RANP8, HDAC1, SCML1, PHB1P10, EMD,
PRR13P4, HPCAL4, RP11-307I14.2, RPS4XP10, SDC4P, NCBP2L, TUBB1P1, RPL24, GLO1, SLC44A5, MAZ, GJA6P, RPL17P20, DMRT3, ASS1P6, MEMO1P3, RPS6, LBR, CCT4P1, USP1, NRARP, COX5BP1, NUP210, RPS4XP17, CTD-2538A21.1,
ZNF664, CEBPG, SHC1P1, RP11-467N20.7, MAPK15, TP73, LRATD2, KLHL14, CTD-2122P11.1, CALCB, RP11-364B14.3, CKB, LA16C-60G3.7, MNX1, PRRT4, UBBP1, RP5-862P8.2, HMGN1, ZBTB33, BLOC1S2P1, TUBB4BP7, HOOK1, AF131215.1, MYO3A, LONRF3,
LA16C-60H5.7, NUP205, PAN2, VDAC1P10, EMX1, NKRF, COCH, RP11-672L10.5, SOWAHA, SNX10, GPC3, SERBP1, RP11-416L21.2, EEF1A1P15, RP11-77P16.1, RP11-524L6.2, CHTF8P1, DARS2, EZHIP, SLC25A5P5, RPA2, KHDRBS1, HNRNPA1, TAF5L, RP11-560G2.2,
HOXC13, ZBBX, PPP1R8, ADCK2, PNMA8A, LRFN1, RP11-215P8.1, MAGEA2B, GALNT13, RPS19P1, AMBN, SMC1A, DPYSL5, DENND11, RPS7, C2orf72, RBBP4, NBEAP3, RPL7A, MIEF1, PDXP, TMEM74B, LHX6, RPL4P4, RBBP7

Transcription factor: PRDM13 (PR/SET domain 13)
